NADPH dehydrogenase activity
Drosophila melanogaster, Gene Ontology annotations

Catalysis of the reaction: NADPH + H+ + acceptor = NADP+ + reduced acceptor.

Identifier: GO:0003959
Parent terms: is a oxidoreductase activity, acting on NAD(P)H
Child terms with annotated genes: NADPH dehydrogenase (quinone) activity (1)
Aspect: molecular function
Evidence codes: IEA electronic annotation; ISS sequence or structural similarity

Genes annotated directly (1):
- Pyroxd1 (Pyridine nucleotide-disulfide oxidoreductase domain 1): enables, IEA; ISS

Further genes annotated to more specific terms (1):
- CG17221 (uncharacterized protein)
